Organism: Homo sapiens
Source: ChEA3 tissue library, brain
Content: genes co-expressed with the factor in samples of this tissue

Co-expressed genes (300):
RP11-101B14.4 NOX4 HIF1AP1 KLHL28 EIF4E FER RP11-95I19.2 RRAGD CSNK1A1 ANKRD10 WDR72 BAG4 RP11-16E23.4 TOB1 ZNF286A THUMPD1 DNAJC19P6 LDHAL6CP MTPAP RP11-363I22.3 WTAP RP11-439I14.1 SSBP2 RP11-762B21.5 ZFP30
ZNF451 HFM1 TLK1 PTBP2 TMEM33 TECRL LDHB RP11-572P18.1 DCTN4 PDCD4 DCLRE1C C6orf62 BNIP3L CTD-2554C21.2 GTF3AP2 GPBP1 STK31 RP11-568K15.1 PDE6C UBR2 ZNF292 DPYSL2 PHIP C9orf72 UBA6
PPP1CB SLC39A9 NUDT3 STMN1 IGFL4 GAPDHP57 MORF4L1 AASS DDX5 RDH16 FEM1AP4 ZMYM1 TRA2A ALPK1 AEBP2 CLDN25 MDM4 SLC35F1 HBP1 CNGA2 ARHGAP15 PRKD3 HTN1 NFIA SRSF6
RP11-453N18.1 FRG2LP ZNF585A LCLAT1 TCF4 METTL3 ARID2 MARCKS MAPK1IP1L RIMKLB PAPOLA SET ORC4 HTN3 RP11-608O8.2 STRN3 ZNF614 SEMA3A H3-3B EIF4EP1 ETNK1 MTERF1 SRGAP2C CASP2 PPP6R3
NFIB MIER1 ARRDC3 SLC5A1 RP11-386I23.1 ZNF22 UBE4A PARP15 PATE4 SEC22B TAF9B CAPS2 ZNF518B CHP1 PCMTD2 EEF1AKMT3 ORC3 TBL1XR1 TRAPPC3L FOXG1 SLC30A7 GPATCH2 SRSF10 CXADR INO80D
CKS2 CLN5 DDAH1 ADNP RP11-463M14.1 ARF6 ZNF286B PTGFRN SMIM18 LINC02898 FNIP1 MED23 IRF2BP2 TPH2 CREB5 RPL7 SKIL SRSF3 MAP3K19 WSB1 SHPRH PTPRG DYNAP AMMECR1 XRRA1
SBNO1 RO60 PAFAH1B2 STON2 OGA EYS XX-CR54.1 LSM12 MMS22L TCF23 MTF2 TPRKBP2 HMGCS1 ZRANB3 RP11-762H8.2 CALM2 ARIH2OS EPPIN SOX9 ACSM2A NIBAN3 ASCC1 BAZ2B SUGT1 RP11-113D6.10
NAA15 PAN3 TTC3P1 EIF2S3 SALL3 CPNE8 SUPT16H FSIP2 EHBP1 RP11-153M7.3 RBPJ EFCAB3 TSSK1A NUP107 CRB1 CFAP69 CCDC15 FAM135A OR2AI1P CAPZA2 TCEANC AKR1B15 RAD54B POLR2B PPIP5K2
C3orf49 GS1-124K5.2 ZNF433 ENKUR SPINK13 FAM171B POTEC BCL11B ZNF644 BCLAF1 SDCBP KANSL1L CWF19L1 ODAD2P1 RBBP6 RGL1 CEP295 OR6C75 XRCC4 CNOT9 RFTN2 SUCLA2 POGZ MIER3 EMC2
BRCA2 UBLCP1 THOC2 PEX2 NUP43 ANKRD20A19P HTRA4 AKAP13 RP11-749H20.3 DDX3Y RP11-474D14.2 BROX MCTP2 ZNF487 WDHD1 SYNE2 LRRC3B PKD1L2 CATSPERB AC087163.3 HSP90AA1 DCUN1D1 C5orf22 CTC-359D24.3 ZNF662
RP11-203I2.2 ZC2HC1A VNN3P SSR1 KDM5A NBPF14 RP11-526A4.1 RP1-76C18.1 CBR4 OCLN SF3B1 PSMD5 SNRPGP10 NDUFS2 NUDT19 LIN7C OSBPL9P4 ALG10B DCUN1D4 PCMTD1 UGCG TCF12 CACUL1 FAM110B ARL6IP1
ZBTB44 GUSBP9 TAS2R12P ZNF224 RRAGB GALR1 FAM117B TMEM209 SMAD9 PSMA2 EYA3 PTEN SLC30A2 CAPZA1 ZGRF1 ZNF410 ANKIB1 AP002962.1 DERL2 RNF217 MYNN BARD1 AGO3 LINC01347 SREK1

Transcription factor: ZNF420 (zinc finger protein 420)
